Organism: Homo sapiens
Source: miEAA, NPInter mature

microRNAs (42):
- hsa-miR-125a-3p
- hsa-miR-125b-1-3p
- hsa-miR-1262
- hsa-miR-132-3p
- hsa-miR-16-1-3p
- hsa-miR-186-3p
- hsa-miR-19b-2-5p
- hsa-miR-212-3p
- hsa-miR-216b-5p
- hsa-miR-3065-3p
- hsa-miR-30b-3p
- hsa-miR-3138
- hsa-miR-3179
- hsa-miR-3184-5p
- hsa-miR-3202
- hsa-miR-323a-3p
- hsa-miR-324-3p
- hsa-miR-331-3p
- hsa-miR-34a-3p
- hsa-miR-34c-3p
- hsa-miR-370-3p
- hsa-miR-423-3p
- hsa-miR-4251
- hsa-miR-4271
- hsa-miR-4319
- hsa-miR-449a
- hsa-miR-449b-3p
- hsa-miR-455-3p
- hsa-miR-486-3p
- hsa-miR-489-3p
- hsa-miR-495-3p
- hsa-miR-520g-3p
- hsa-miR-520h
- hsa-miR-526b-3p
- hsa-miR-578
- hsa-miR-590-3p
- hsa-miR-615-3p
- hsa-miR-625-3p
- hsa-miR-671-3p
- hsa-miR-765
- hsa-miR-875-3p
- hsa-miR-92a-1-5p

microRNA set: PSME3
